Relations of Homo sapiens BMS1 in curated interaction databases, through Pathway Commons

BMS1 interacts with ABT1 (BioGRID) [PMID 33961781]; ACE2 (BioGRID) [PMID 36057605]; ADARB1 (BioGRID) [PMID 33961781]; ANLN (BioGRID) [PMID 31586073]; ANOS1 (BioGRID) [PMID 33961781]; APEX1 (BioGRID) [PMID 34079125]; APOBEC3C (BioGRID) [PMID 33961781]; ARL4D (BioGRID) [PMID 35844135]; BAG4 (BioGRID) [PMID 34133714]; BIRC3 (BioGRID) [PMID 30948266]; BRD4 (BioGRID) [PMID 31239290]; BRD7 (BioGRID) [PMID 30940648]; CCDC140 (BioGRID) [PMID 33961781]; CDC14A (BioGRID) [PMID 28675297]; CDC14B (IntAct/BioGRID) [PMID 27880917]; CDC5L (BioGRID) [PMID 29395067]; CDK9 (BioGRID) [PMID 26209609]; CDX1 (IntAct/BioGRID) [PMID 28514442]; CENPA (BioGRID) [PMID 34079125]; CFTR (IntAct) [PMID 36012204]; CHCHD1 (BioGRID) [PMID 32877691]; CHD4 (BioGRID) [PMID 28977666]; CHMP4B (BioGRID) [PMID 31586073]; CIT (BioGRID) [PMID 31586073]; COIL (BioGRID) [PMID 34079125].
BMS1 interacts with CSNK2A1 (IntAct/BioGRID) [PMID 22113938]; CSNK2B (BioGRID) [PMID 35271311]; CYLD (BioGRID) [PMID 27591049]; DCPS (BioGRID) [PMID 29478914]; DDRGK1 (BioGRID) [PMID 32807901]; DDX21 (BioGRID) [PMID 33961781]; DDX23 (BioGRID) [PMID 34079125]; DGCR8 (BioGRID) [PMID 33961781]; DGKZ (BioGRID) [PMID 33961781]; DHX40 (BioGRID) [PMID 34079125]; DNAJB6 (BioGRID) [PMID 33957083]; DNAJC17 (BioGRID) [PMID 33957083]; DNAJC8 (BioGRID) [PMID 33957083]; DNAJC9 (BioGRID) [PMID 33957083]; DOT1L (BioGRID) [PMID 35850772]; E2F4 (BioGRID) [PMID 35253629]; EIF4A3 (BioGRID) [PMID 29395067]; ESR1 (IntAct/BioGRID) [PMID 31527615, 33731348]; ESR2 (BioGRID) [PMID 29509190]; EXOSC10 (BioGRID) [PMID 29395067]; FBL (IntAct/BioGRID) [PMID 29568061, 34079125]; FBP1 (BioGRID) [PMID 32041737]; FGF13 (BioGRID) [PMID 33961781]; FGF8 (IntAct/BioGRID) [PMID 28514442, 33961781]; FGFBP1 (BioGRID) [PMID 33961781].
BMS1 interacts with FOXM1 (IntAct/BioGRID) [PMID 25609649]; FTL (BioGRID) [PMID 33961781]; FZR1 (BioGRID) [PMID 33306668]; GLI4 (BioGRID) [PMID 33961781]; GRK5 (BioGRID) [PMID 22952844]; GRWD1 (BioGRID) [PMID 29991511]; H1-1 (BioGRID) [PMID 33961781]; H1-2 (BioGRID) [PMID 33961781]; H1-3 (BioGRID) [PMID 33961781]; H1-4 (BioGRID) [PMID 33961781]; H1-5 (BioGRID) [PMID 33961781]; H1-7 (BioGRID) [PMID 33961781]; H2AB2 (BioGRID) [PMID 33961781]; H2AB3 (BioGRID) [PMID 33961781]; H2AC11 (BioGRID) [PMID 33961781]; H2AC13 (BioGRID) [PMID 33961781]; H2AC15 (BioGRID) [PMID 33961781]; H2AC16 (BioGRID) [PMID 33961781]; H2AC17 (BioGRID) [PMID 33961781]; H2BC10 (BioGRID) [PMID 34079125]; H2BC14 (IntAct/BioGRID) [PMID 30021884]; H2BC26 (BioGRID) [PMID 33961781]; H2BC4 (BioGRID) [PMID 34079125]; H2BC6 (BioGRID) [PMID 34079125]; H2BC7 (BioGRID) [PMID 34079125].
BMS1 interacts with H2BC8 (BioGRID) [PMID 34079125]; H3C1 (BioGRID) [PMID 26527279]; H3C10 (BioGRID) [PMID 26527279]; H3C11 (BioGRID) [PMID 26527279]; H3C12 (BioGRID) [PMID 26527279]; H3C2 (BioGRID) [PMID 26527279]; H3C3 (BioGRID) [PMID 26527279]; H3C4 (BioGRID) [PMID 26527279]; H3C6 (BioGRID) [PMID 26527279]; H3C7 (BioGRID) [PMID 26527279]; H3C8 (BioGRID) [PMID 26527279]; HDGF (IntAct/BioGRID) [PMID 21907836]; HMGN4 (BioGRID) [PMID 33961781]; HSPA1A (BioGRID) [PMID 32687490]; HSPA1B (BioGRID) [PMID 32687490]; HSPA7 (BioGRID) [PMID 32687490]; IFI16 (IntAct/BioGRID) [PMID 25665578, 25693804, 31665637]; ILF3 (BioGRID) [PMID 33961781]; KCNK3 (IntAct) [PMID 36012204]; KIF14 (BioGRID) [PMID 31586073]; KIF23 (BioGRID) [PMID 31586073]; KLF9 (IntAct/BioGRID) [PMID 35140242]; KRR1 (BioGRID) [PMID 33961781]; LARP7 (BioGRID) [PMID 33961781]; LHX1 (IntAct/BioGRID) [PMID 35140242].
BMS1 interacts with LIN28A (IntAct/BioGRID) [PMID 33961781, 34816099]; LIN28B (BioGRID) [PMID 33961781]; LLPH (BioGRID) [PMID 33961781]; LMNA (BioGRID) [PMID 32344865]; LMNB1 (BioGRID) [PMID 35271311]; LRRC31 (BioGRID) [PMID 33005030]; LZTS2 (BioGRID) [PMID 35271311]; MACROH2A2 (IntAct/BioGRID) [PMID 28514442, 33961781]; MAGEB2 (BioGRID) [PMID 33961781]; MEN1 (BioGRID) [PMID 35850772]; MEX3C (BioGRID) [PMID 26471122]; MNDA (IntAct/BioGRID) [PMID 25665578]; MYBBP1A (BioGRID) [PMID 33961781]; MYC (BioGRID) [PMID 29467282, 30415952, 36424410]; MYCN (BioGRID) [PMID 35013218]; NEIL1 (BioGRID) [PMID 33961781]; NFX1 (BioGRID) [PMID 31059266]; NHLH1 (IntAct/BioGRID) [PMID 35140242]; NIFK (BioGRID) [PMID 26186194, 34079125]; NOP2 (BioGRID) [PMID 33961781]; NOP56 (BioGRID) [PMID 34079125]; NPM1 (BioGRID) [PMID 33961781, 35271311]; NPM3 (BioGRID) [PMID 33961781]; NR2C2 (BioGRID) [PMID 30463901]; NUP43 (BioGRID) [PMID 37689310].
BMS1 interacts with NXF1 (BioGRID) [PMID 22658674, 29395067]; OASL (IntAct/BioGRID) [PMID 30833792]; PAGE4 (BioGRID) [PMID 32698014]; PARP1 (BioGRID) [PMID 34079125]; PDCD11 (BioGRID) [PMID 33961781]; PDGFB (IntAct/BioGRID) [PMID 28514442, 33961781]; PIPSL (BioGRID) [PMID 33961781]; PNMA8A (BioGRID) [PMID 33961781]; POLR1E (BioGRID) [PMID 34079125]; POLR1G (BioGRID) [PMID 34079125]; PRC1 (BioGRID) [PMID 31586073]; PRKN (BioGRID) [PMID 35509820]; PRKRA (BioGRID) [PMID 33961781]; PRMT1 (BioGRID) [PMID 34728620]; PRR3 (BioGRID) [PMID 33961781]; PSMD14 (BioGRID) [PMID 30745168]; PURG (BioGRID) [PMID 33961781]; RAF1 (BioGRID) [PMID 36244648]; RANBP9 (BioGRID) [PMID 35833506]; RARA (BioGRID) [PMID 33961781, 35271311]; RBM19 (BioGRID) [PMID 33961781]; RCL1 (BioGRID) [PMID 33961781, 35271311]; RHOB (BioGRID) [PMID 31871319, 34079125]; RICTOR (BioGRID) [PMID 35973513]; RNF123 (BioGRID) [PMID 29676528].
BMS1 interacts with RNF151 (BioGRID) [PMID 33961781]; RNF2 (BioGRID) [PMID 24457600]; RPL11 (BioGRID) [PMID 33961781]; RPL13 (BioGRID) [PMID 33961781]; RPL13A (BioGRID) [PMID 33961781]; RPL15 (BioGRID) [PMID 33961781]; RPL17 (BioGRID) [PMID 33961781]; RPL18A (IntAct/BioGRID) [PMID 28514442, 33961781]; RPL19 (BioGRID) [PMID 33961781]; RPL23A (BioGRID) [PMID 33961781]; RPL23AP32 (BioGRID) [PMID 33961781]; RPL26L1 (BioGRID) [PMID 33961781]; RPL28 (BioGRID) [PMID 33961781]; RPL3 (BioGRID) [PMID 33961781]; RPL30 (BioGRID) [PMID 33961781]; RPL31 (BioGRID) [PMID 33961781, 34079125]; RPL35 (BioGRID) [PMID 33961781]; RPL36 (BioGRID) [PMID 33961781]; RPL4 (BioGRID) [PMID 33961781]; RPL7A (BioGRID) [PMID 33961781]; RPL8 (BioGRID) [PMID 33961781]; RPLP0 (BioGRID) [PMID 33961781]; RPS10 (BioGRID) [PMID 33961781]; RPS13 (BioGRID) [PMID 33961781]; RPS14 (IntAct/BioGRID) [PMID 28514442, 33961781].
BMS1 interacts with RPS16 (BioGRID) [PMID 33961781]; RPS19 (BioGRID) [PMID 33961781]; RPS2 (BioGRID) [PMID 33961781]; RPS24 (BioGRID) [PMID 34079125]; RPS3 (BioGRID) [PMID 33961781]; RPS3A (BioGRID) [PMID 33961781]; RPS6 (IntAct/BioGRID) [PMID 29568061, 33961781, 34079125]; RPSA (IntAct/BioGRID) [PMID 26186194, 28514442, 33961781]; RPSA2 (BioGRID) [PMID 33961781]; RRP1B (IntAct) [PMID 20926688]; RRS1 (IntAct/BioGRID) [PMID 26344197, 28514442, 33961781]; RSL1D1 (BioGRID) [PMID 33961781]; SH3GL3 (IntAct/BioGRID) [PMID 31980649]; SHMT2 (BioGRID) [PMID 22658674]; SIRT7 (BioGRID) [PMID 22586326]; SNIP1 (BioGRID) [PMID 30404004]; SNRNP40 (BioGRID) [PMID 37689310]; SNRNP70 (BioGRID) [PMID 29802200]; SRP14 (BioGRID) [PMID 33961781]; SRP68 (BioGRID) [PMID 35271311]; SRPK2 (IntAct/BioGRID) [PMID 32707033]; SRPK3 (IntAct/BioGRID) [PMID 32707033]; SRSF4 (BioGRID) [PMID 33961781]; SRSF5 (BioGRID) [PMID 33961781]; SRSF6 (BioGRID) [PMID 33961781].
BMS1 interacts with STAU1 (BioGRID) [PMID 29395067, 30948266]; SURF6 (BioGRID) [PMID 33961781]; TMEM192 (BioGRID) [PMID 33545068]; TP53 (BioGRID) [PMID 32807901]; TRIM67 (BioGRID) [PMID 36215168]; UFL1 (BioGRID) [PMID 32807901]; USP42 (IntAct/BioGRID) [PMID 19615732]; UTP4 (BioGRID) [PMID 34079125]; VIRMA (BioGRID) [PMID 29507755]; WWP2 (BioGRID) [PMID 31048545]; XRCC6 (BioGRID) [PMID 30585729]; YBX2 (BioGRID) [PMID 33961781]; ZBTB2 (BioGRID) [PMID 33301849]; ZBTB47 (BioGRID) [PMID 33961781]; ZBTB48 (IntAct/BioGRID) [PMID 28514442, 33961781]; ZC3H10 (BioGRID) [PMID 33961781]; ZC3H18 (BioGRID) [PMID 29298432]; ZC3H3 (BioGRID) [PMID 33961781]; ZNF2 (IntAct/BioGRID) [PMID 28514442]; ZNF330 (BioGRID) [PMID 34079125]; ZNF346 (BioGRID) [PMID 33961781]; ZNF467 (BioGRID) [PMID 33961781]; ZNF48 (BioGRID) [PMID 33961781]; ZNF574 (BioGRID) [PMID 33961781]; ZNF668 (BioGRID) [PMID 33961781].
BMS1 interacts with ZRANB1 (BioGRID) [PMID 35944360].